# response to UV-A

Organism: Homo sapiens
Source: miEAA, miRPathDB GO Biological process mature

microRNAs (17):
hsa-miR-1-3p, hsa-miR-125a-5p, hsa-miR-125b-5p, hsa-miR-133b, hsa-miR-138-5p, hsa-miR-146a-5p, hsa-miR-155-5p, hsa-miR-206, hsa-miR-27a-3p, hsa-miR-27a-5p, hsa-miR-2861, hsa-miR-3191-5p, hsa-miR-326, hsa-miR-365a-3p, hsa-miR-494-3p, hsa-miR-708-5p, hsa-miR-99a-5p
